N-acetylglucosamine biosynthetic process
Mus musculus, Gene Ontology annotations

The chemical reactions and pathways resulting in the formation of N-acetylglucosamine. The D isomer is a common structural unit of glycoproteins in plants, bacteria and animals; it is often the terminal sugar of an oligosaccharide group of a glycoprotein.

Identifier: GO:0006045
Synonyms: N-acetylglucosamine anabolism; N-acetylglucosamine biosynthesis; N-acetylglucosamine formation; N-acetylglucosamine synthesis
Parent terms: is a N-acetylglucosamine metabolic process; is a glucosamine-containing compound biosynthetic process
Aspect: biological process
Evidence codes: IEA electronic annotation

Genes annotated directly (2):
- Gne (glucosamine (UDP-N-acetyl)-2-epimerase/N-acetylmannosamine kinase): involved in, IEA
- Nanp (N-acetylneuraminic acid phosphatase): involved in, IEA
